regulation of G protein-coupled receptor signaling pathway
Aspergillus nidulans FGSC A4, Gene Ontology annotations

Any process that modulates the frequency, rate or extent of G protein-coupled receptor signaling pathway.

Identifier: GO:0008277
Synonyms: regulation of G protein coupled receptor protein signaling pathway; regulation of G protein coupled receptor protein signalling pathway; regulation of G-protein coupled receptor protein signaling pathway; regulation of G-protein coupled receptor protein signalling pathway; regulation of G-protein-coupled receptor protein signalling pathway; regulation of GPCR protein signaling pathway
Parent terms: is a regulation of signal transduction
Regulates: regulates G protein-coupled receptor signaling pathway
Child terms with annotated genes: negative regulation of G protein-coupled receptor signaling pathway (3); regulation of adenylate cyclase-activating G protein-coupled receptor signaling pathway (1)
Aspect: biological process
Evidence codes: IEA electronic annotation

Genes annotated directly (1):
- ANIA_00082 (protein phnA): involved in, IEA

Further genes annotated to more specific terms (3):
rgsA, flbA, pdeA
